Kinase: PTK7 (protein tyrosine kinase 7 (inactive))
Species: Homo sapiens
Database: KEA3, PIPs library
Content: binding partners predicted by PIPs

Interacting proteins (21):
- PTPN11 (protein tyrosine phosphatase non-receptor type 11)
- CBLB (Cbl proto-oncogene B)
- SH2D2A (SH2 domain containing 2A)
- PLCG2 (phospholipase C gamma 2)
- SOCS3 (suppressor of cytokine signaling 3)
- MAPK1 (mitogen-activated protein kinase 1)
- VAV2 (vav guanine nucleotide exchange factor 2)
- SMC3 (structural maintenance of chromosomes 3)
- CRK (CRK proto-oncogene, adaptor protein)
- RIN1 (Ras and Rab interactor 1)
- STAT3 (signal transducer and activator of transcription 3)
- CHN2 (chimerin 2)
- MATK (megakaryocyte-associated tyrosine kinase)
- ABL2 (ABL proto-oncogene 2, non-receptor tyrosine kinase)
- SHC1 (SHC adaptor protein 1)
- MAPK3 (mitogen-activated protein kinase 3)
- SLA (Src like adaptor)
- PIK3R2 (phosphoinositide-3-kinase regulatory subunit 2)
- PLCG1 (phospholipase C gamma 1)
- CGA (glycoprotein hormones, alpha polypeptide)
- SLA2 (Src like adaptor 2)
